GO term: ARF protein signal transduction
Species: Rattus norvegicus
Database: Gene Ontology annotations
Description: An intracellular signaling cassette in which a small monomeric GTPase of the ARF subfamily relays a signal.
Identifier: GO:0032011
Parent terms: is a small GTPase-mediated signal transduction
Aspect: biological process
Evidence codes: ISO sequence orthology

Shown not to apply (1):
- Myo9b (myosin IXb): involved in, ISO
